# Purine metabolism

Organism: Homo sapiens
Source: miEAA, miRPathDB WikiPathways mature

microRNAs (6):
hsa-miR-19a-3p hsa-miR-4799-5p hsa-miR-5701 hsa-miR-4509 hsa-miR-4293 hsa-miR-4263
